Organism: Saccharomyces cerevisiae
Source: YeastEnrichr library GO Biological Process 2018
Set type: genes annotated to a Gene Ontology biological process

Genes (15):
- PGI1 (glucose-6-phosphate isomerase)
- PGM2 (phosphoglucomutase PGM2)
- GND1 (phosphogluconate dehydrogenase (decarboxylating) GND1)
- ZWF1 (glucose-6-phosphate dehydrogenase)
- RPE1 (ribulose-phosphate 3-epimerase RPE1)
- SOL2 (Sol2p)
- RKI1 (ribose-5-phosphate isomerase RKI1)
- PGM1 (phosphoglucomutase PGM1)
- SOL4 (6-phosphogluconolactonase SOL4)
- TKL1 (transketolase TKL1)
- SOL1 (Sol1p)
- TKL2 (transketolase TKL2)
- SOL3 (6-phosphogluconolactonase SOL3)
- TAL1 (sedoheptulose-7-phosphate:D-glyceraldehyde-3-phosphate transaldolase TAL1)
- GND2 (phosphogluconate dehydrogenase (decarboxylating) GND2)

Gene list: glucose 6-phosphate metabolic process (GO:0051156)
